Organism: Homo sapiens
Source: Harmonizome dataset GeneRIF Biological Term Annotations
Set type: biological term
Association: gene-biological term associations from literature-supported statements describing functions of genes
Measurement: association by literature curation

Genes (27):
CREB1, APLN, AGTR1, HIF1A, MCL1, DRD2, CDKN2A, BAK1, TP53, CCND1, MAPK3, ARRB1, BID, BCL2L1, CEACAM1, ARRB2, GRK5, CALM3, APLNR, ADRB2, MAPK1, CREBBP, HTR2C, EP300, ACKR2,
POU2F1, FOXO4

Set: proteinindependent
